# positive regulation of protein deubiquitination

Organism: Gallus gallus
Source: Gene Ontology annotations
Aspect: biological process
Evidence codes: IEA electronic annotation

Any process that activates or increases the frequency, rate or extent of protein deubiquitination.

Genes annotated directly (3):
- TANK (TRAF family member associated NFKB activator): involved in, IEA
- TNIP1 (TNFAIP3 interacting protein 1): involved in, IEA
- ZC3H12A (zinc finger CCCH-type containing 12A): involved in, IEA

Further genes annotated to more specific terms (1):
- GLTSCR2 (glioma tumor suppressor candidate region gene 2)

Identifier: GO:1903003
Synonyms: positive regulation of deubiquitination; positive regulation of protein deubiquitinylation; positive regulation of protein deubiquitylation; up regulation of deubiquitination; up regulation of protein deubiquitination; up regulation of protein deubiquitinylation
Parent terms: is a regulation of protein deubiquitination; is a positive regulation of protein modification by small protein conjugation or removal
Regulates: positively regulates protein deubiquitination
Child terms with annotated genes: positive regulation of protein K63-linked deubiquitination (1)
